GOBP_NEGATIVE_REGULATION_OF_MRNA_CATABOLIC_PROCESS
Mus musculus, MSigDB 2026.2.Mm, GO biological process

negative regulation of mRNA catabolic process

Exact source: GO:1902373

Members (89):
Tardbp, Angel2, Dnd1, Cfap161, Tent5a, Mapkapk2, A1cf, Pkp3, Mettl14, Lrpprc, Vip, Hnrnpu, Meioc, Fxr1, Hnrnpab, Nicol1, Mettl16, Rbm24, Nrde2, Zc3h14, Pkp1, Elavl1, Axin2, L1td1, Tent5c,
Zfp36, Prrc2a, Slc11a1, Thrap3, Dhx9, Csde1, Apobec1, Traf3ip2, Elavl4, Rbm47, Tirap, Igf2bp3, Paip1, Nbas, Syncrip, Fbll1, Mtor, Hnrnpd, Boll, E2f1, Rbm46, Srsf1, Zar1, Eif4enif1, Stat3,
Igf2bp1, Ybx1, Adarb2, Qki, Arid5a, Cirbp, Rbm38, Traf2, Fam76b, Fus, Mir466l, Jak2, Myd88, Ybx2, Noct, Taf15, Traf5, Vegfa, Pabpc1, Tent5d, Rbm10, Tent4b, Prrc2b, Dicer1, Larp4b,
Hnrnpa0, Tent5b, Slirp, Dazl, Secisbp2, Tent4a, Gdnf, Cryz, Igf2bp2, Dhx34, Upf3a, Larp1, Ikbke, Tob1
